Organism: Sus scrofa
Source: Gene Ontology annotations
Aspect: biological process
Evidence codes: IEA electronic annotation

Genes annotated directly (1):
- SOAT1 (sterol O-acyltransferase 1): involved in, IEA

Further genes annotated to more specific terms (1):
STARD4

GO term: cholesterol storage
The accumulation and maintenance in cells or tissues of cholesterol, cholest-5-en-3 beta-ol, the principal sterol of vertebrates and the precursor of many steroids, including bile acids and steroid hormones.
Identifier: GO:0010878
Parent terms: is a lipid storage
Child terms with annotated genes: cholesterol transport involved in cholesterol storage (1)
